Sundamys muelleri: curated Gene Ontology annotations
Source: UniProt-GOA
Evidence codes: ISS sequence or structural similarity

mitochondrial inner membrane (cellular component, GO:0005743)
- MT-CO2 (Cytochrome c oxidase subunit 2): located in, ISS

respiratory chain complex IV (cellular component, GO:0045277)
- MT-CO2: part of, ISS

cytochrome-c oxidase activity (molecular function, GO:0004129)
- MT-CO2: enables, ISS; contributes to, ISS
